Downward slant of palpebral fissure
Homo sapiens, Enrichr library DisGeNET

Set type: genes associated with a disease
Resource: https://www.disgenet.org

Genes (221):
RIN2, SOS1, ADAMTS2, POLR1A, CDH11, IGBP1, DPH1, FOXP1, FHL1, AMMECR1, FGD1, COL11A1, DYNC1H1, RPS19, CHRNG, MASP1, EZH2, NALCN, FBXL4, UMPS, MED12, FAM20C, SETBP1, RNU4ATAC, MAP2K1,
RPS6KA3, PHOX2B, A2ML1, STAC3, MAPRE2, NRAS, ESCO2, SPECC1L, OFD1, VPS13B, WNT5A, ADNP, RNF135, RAB3GAP2, SZT2, SNAP29, ORC6, SYNGAP1, ACTG1, PPP2R5D, PYCR2, BDNF, LRP2, RASA2, ATP6V1E1,
MVK, COLEC11, FLI1, KRAS, SH3PXD2B, PTEN, TMEM237, TNNI2, SKI, SIN3A, MTOR, HRAS, HERC1, CHST3, PRRX1, DPM1, ZBTB20, NOTCH3, FGFR3, PYCR1, KMT2A, HBA1, ALDH6A1, OTUD6B, TCOF1,
LRP4, CTNND2, TPM2, NFIX, TNNT3, RAI1, C12orf57, KIFBP, RERE, TMCO1, SLC2A10, RET, AKT1, LETM1, KAT6B, ACSL4, SMOC1, SOX5, WASHC5, APC, ACTB, KIF7, SEC24D, FLNA, MED25,
ZNF148, MECP2, COLEC10, SKIC3, CEP152, SON, NF1, ATP6V0A2, TBX1, PTCH1, PAX3, POLR1D, PACS1, CPAP, EBP, AP4E1, ATR, TBR1, DSE, ZMPSTE24, CUL4B, PDGFRB, CHD7, SF3B4, B3GAT3,
EFTUD2, SEMA5A, PPP1CB, TFAP2B, RBBP8, HNRNPK, ABAT, NOTCH2, SC5D, RIT1, YWHAE, CCDC22, DVL1, ROR2, TSR2, MAP2K2, SOS2, GDNF, EBF3, EDN3, KCNE5, SMC1A, MYMK, AMPD2, LMNA,
SEMA3E, BMP2, MYH3, CENPE, BGN, NAA10, GPC4, CWC27, NSD2, MAN1B1, PTPN11, KIF11, COL11A2, MAP3K7, EFEMP2, FGFR1, MGAT2, COL1A1, EEF1A2, FGF10, RECQL4, SATB2, KPTN, PIK3CA, LZTR1,
FGF3, GLI3, RRAS, TRAIP, EP300, NECTIN1, NSD1, GJA1, PPP2R1A, HBA2, PCNT, AHDC1, SETD2, FIBP, FGFR2, CHST14, SLC39A13, CBL, CREBBP, PEX3, ASCL1, DHODH, RPS28, NELFA, GSC,
PLK4, EFNB1, PAFAH1B1, SPRED1, BCL11A, TRIO, FOXG1, RAF1, FLCN, ATP6V1A, BRPF1, GPC3, APC2, BRAF, ATRIP, AUTS2, DYNC2LI1, ARID1B, ASPH, POLR1C, FBN1
